Set: CAMK2B
Species: Homo sapiens
Database: Enrichr library BioPlex 2017
Set type: proteins that physically interact with the named protein or belong to its complex
Resource: http://bioplex.hms.harvard.edu/

Genes (10):
- RBM42 (RNA binding motif protein 42)
- NUFIP1 (nuclear FMR1 interacting protein 1)
- LIPH (lipase H)
- ZNF843 (zinc finger protein 843)
- DNAAF2 (dynein axonemal assembly factor 2)
- TKT (transketolase)
- CAMK2D (calcium/calmodulin dependent protein kinase II delta)
- C6orf141 (chromosome 6 open reading frame 141)
- HAX1 (HCLS1 associated protein X-1)
- NDUFA8 (NADH:ubiquinone oxidoreductase subunit A8)
